alacrima, achalasia, and impaired intellectual development syndrome
Caenorhabditis elegans, Alliance of Genome Resources disease annotations

A congenital disorder of glycosylation characterized by onset in infancy of alacrima, achalasia, and impaired intellectual development without adrenal insufficiency that has material basis in homozygous or compound heterozygous mutation in the GMPPA gene on chromosome 2q35.

Identifier: DOID:0112321
Synonyms: AAMR; ALACRIMA, ACHALASIA, AND INTELLECTUAL DISABILITY SYNDROME; alacrima, achalasia, and mental retardation syndrome; GMPPA-RELATED CONDITION
Parent terms: is a autosomal recessive disease; is a intellectual disability; is a syndrome; is a congenital disorder of glycosylation; is a Alacrima; is a Familial Esophageal Achalasia; is a Congenital Alacrima
Evidence codes: IEA electronic annotation

Associated genes (1):
- Y47D9A.1 (Nucleotidyl transferase domain-containing protein): implicated via orthology, IEA based on GMPPA (Hsa), Gmppa (Mmu)
